Organism: Homo sapiens
Source: miEAA, NPInter mature

microRNAs (32):
hsa-miR-100-5p hsa-miR-103a-2-5p hsa-miR-130a-3p hsa-miR-154-3p hsa-miR-15b-5p hsa-miR-16-1-3p hsa-miR-195-3p hsa-miR-199a-5p hsa-miR-199b-5p hsa-miR-19a-3p hsa-miR-19b-1-5p hsa-miR-200b-3p hsa-miR-200c-3p hsa-miR-22-3p hsa-miR-301a-3p hsa-miR-301b-3p hsa-miR-3129-5p hsa-miR-34c-5p hsa-miR-374c-5p hsa-miR-382-5p hsa-miR-424-5p hsa-miR-429 hsa-miR-431-5p hsa-miR-454-3p hsa-miR-485-3p
hsa-miR-487a-3p hsa-miR-487b-3p hsa-miR-497-3p hsa-miR-503-3p hsa-miR-539-3p hsa-miR-542-3p hsa-miR-615-3p

microRNA set: PPP6R3
